Gene set: TP63 22573176 ChIP-Seq HFKS Human (part 2 of 2)
Species: Homo sapiens
Database: Enrichr library ChEA 2022
Study: PMID:22573176
Set type: target genes near binding peaks of a transcription factor in ChIP experiments
Resource: https://maayanlab.cloud/chea3/

Genes, continued:
RNPEP, ZNF76, BNIPL, KRT2, YTHDF3, MAP4K3, EZR, APOBEC2, SERPINB2, PSAP, RDH8, PCGF3, RGS16, GOLGA1, HCN2, IL34, SPSB1, SLC5A11, KCNK12, OVOL2, IP6K3, PCDHGA10, GRIN3B, GRID1, DDR1,
PMEPA1, CTDSPL, SLC29A2, CLIP2, UBE2D4, ANXA8, ADCY10, AVP, TSC22D2, COPZ2, LBP, PLXDC2, IFNAR2, IFNGR2, VTI1B, PHGDH, ZNHIT1, STK33, TSHZ3, PICALM, NHLRC4, HPS1, EMILIN1, SLC25A17, MYPOP,
MVK, S100A1, TMEM91, FAM151A, CDHR2, PRICKLE3, GGA1, PHC2, LAPTM4B, FCF1, MICAL3, SERPINF1, MEF2A, IER3, ZGPAT, FNDC3B, MYL5, ID1, SLC25A5, ITGA5, TPCN1, VDAC2, EXD1, TM4SF19, TSHZ2,
BRMS1L, KRTAP5-5, GNAO1, PLCG1, CXCL2, ITGAE, ELF3, ANKMY2, CAPN1, GAB2, ANAPC7, KHDC1, GPR143, AK4, ESRP2, PBRM1, TIMM22, ZNF385A, EPB41L3, NTF4, N4BP2L1, AKTIP, SKOR1, EFHD2, EGFR,
ATG7, SLC10A2, GTF2F2, MICAL1, FBXL16, TACSTD2, ZAP70, LRP1B, STIM1, TMEM131, GPR132, DYSF, GALNT10, SETD1B, MSH2, ANKRD46, ZHX3, ARHGAP1, ZNF658, SPRR4, CHAF1B, SH3BGRL3, GSTZ1, SLC35D1, PXMP2,
RAB7A, KTN1, CCT6A, RAB40C, CCL8, EML5, LEKR1, GNL1, ZNF414, HSD17B12, COMMD5, WWC3, NID1, ZNF721, KCNK7, TARDBP, SCML4, RAPGEF4, MARVELD1, RNF43, MTMR1, NOX5, MAP3K11, KCNJ10, UBXN11,
SHC1, CLDN10, LSM1, SURF1, KCTD10, JMJD8, TSSK2, LTB4R2, PLCXD2, MANBAL, SPTBN2, NGLY1, KHK, TADA2A, GKN2, GRB2, SYT5, PKP3, RIC8B, NFKB1, ZFYVE9, FAM25G, MYNN, L3MBTL3, STAB1,
POLI, GALNT3, FASTKD4, DNASE1L3, TMEM45B, ARK2C, OIT3, ATP8B3, NPAT, FLYWCH2, GJD3, ZBTB7A, SPG7, S1PR2, EPHA3, PIGG, ASAP2, CFAP263, CLDN15, SCG5, ZNF217, RAB38, ASCC2, MEGF6, CDH22,
CHST14, CACNA2D2, NOX4, CCL16, CNOT6, PDE6D, TXLNA, WNT6, ITPR2, COL9A2, GRHL1, SKP2, MAP3K12, ECT2L, SMPDL3B, UBL3, SERPINH1, SYT2, RNF19B, CD38, FHAD1, C4B, PACS1, RBM33, SNRNP70,
UQCRHL, TRIM29, TP63, IZUMO4, LDLR, RSPRY1, ARL4D, GMPR, WDR41, TMEM82, TMEM42, SMC1B, ANXA1, BARX2, LRP4, ZFP62, TAF8, DAPK2, PPP1R12B, MLLT11, LRBA, PHLDB2, HTRA3, NID2, SSR1,
ARMC5, TMC3, KIF12, SLC35A2, ATP10D, MFAP5, NDUFA12, TARBP2, SLIT2, NAPEPLD, FAN1, SLC35H1, LRIT3, NIT1, CBR1, RET, PREP, PDLIM3, LPIN1, TRAPPC2L, PRKCZ, MTO1, PGK1, NR0B1, MOCOS,
ANPEP, ITGB2, KCNJ9, EPB41, GABRR3, ARTN, CUL2, NECAB2, OXT, TMEM184A, DUSP16, IL4R, GBX2, PITPNB, GRHL3, PAMR1, PRR22, ASPRV1, TAF13, SCARA3, PWWP2B, FAM81A, LIN9, ZFP91, MCOLN2,
CDH18, RND1, ELP3, EIF4A1, RARA, DUOX2, FGF22, CDC42EP1, CHADL, LDB1, TMEM231, HSPB9, ATM, LGALS2, DNAH1, GJB4, CTSH, FLVCR1, ULK1, ICMT, ARHGEF35, PHYHIP, MAPK15, PRM3, COPE,
RASSF5, ULBP2, RNF157, FMNL3, ABCA8, SUSD3, FZD6, FBXO42, RAP1GAP, TRIM62, NEDD4L, CNOT4, CTNNBIP1, TGFBR1, BUD31, L3MBTL2, LMO7, ATXN7, TLK1, GLOD4, BEND5, EFS, ESPNL, ERC2, P2RX1,
RAB11FIP3, FAM181A, MIOX, HOXD10, ANAPC4, ABCG1, ZCCHC4, VGLL4, CLEC2B, PLEKHA7, PRR19, AMDHD2, DNAH7, ITPK1, VIT, WDR91, STAC3, EPHA1, RPS4X, TCF21, SIRPD, PSPH, ATRNL1, AGBL4, IRX2,
ABCA1, CCDC28B, RPS6KA1, IL11RA, ATG2B, KCNC1, SND1, MTRF1, MRPS10, PWWP2A, PRRX2, MDC1, UGT1A7, TTLL5, MMRN2, MXD1, MBNL2, ATP8B2, STMN1, POLL, FKRP, IL20RA, F3, SURF2, WNT2B,
KDM3A, LCE1B, PRNP, F11R, TBC1D19, CCDC81, SYNGR1, TWSG1, RBM39, SH3PXD2A, KANK2, FRAS1, VWA3A, MTUS1, RBM7, S1PR5, NBEAL1, CSNK1E, CD68, POLR2A, ZNRF1, CKMT2, PCDHGB7, ERAL1, ANKRD22,
PQBP1, LY6D, NOXA1, CCNDBP1, ZBTB4, SS18L1, NEK6, TRIM56, ANXA11, TRIM8, RDX, PDIA6, PCDHGB2, DCUN1D1, LGALS9B, CCDC134, KIAA0232, FAF2, SCRN1, PCBP2, FBN2, LIMS1, MAP6, PANK1, FCHSD1,
CAPN14, POLR2J2, SLC22A23, NFIA, ERRFI1, GPBP1L1, IL18BP, CACNA1D, SLC12A8, BTN2A1, COPS7A, ETS1, BDNF, GPR137, SLU7, MRPL28, BCAR3, WHAMM, DUSP14, SLC24A3, PCDH9, GUCA2A, EFHC2, COXFA4L2, HERC3,
DSTN, CYB5R5, RER1, NKIRAS2, FOXP2, KRT8, PIWIL1, WNT2, RIBC2, PRMT2, AANAT, KIF23, SUFU, SCN9A, AMOT, AGAP3, ZNRF2, CASZ1, TEF, CTBP1, POLR2D, SAV1, IL3, CMTM8, EHBP1L1,
KRT19, PLEKHM2, MS4A10, FUT1, SEC14L5, SETD7, DNAH2, CCDC17, KPNA6, GP1BA, FAM20A, MPZL1, ABLIM3, MRPL52, NIPAL4, NAV1, CAPN8, FLOT2, GTF3C1, RASGRP2, ASB18, AGBL1, AKT1, CASQ1, ZNF195,
EXPH5, TCF7L1, TMEM79, ZNF395, UMPS, SLC37A3, ZNF77, ABHD15, SLC11A1, PLEKHA2, ARHGEF7, ADH7, SAMD5, PLD3, BAIAP2, DTNA, USH1G, GHRHR, KIAA1586, PPP1R3G, NUBPL, TNFSF11, ESRRA, PDIA2, HMOX2,
PAQR5, KLHL23, SLC5A3, SERPINB13, VIPR1, FLG2, PSMD9, LAMB4, DTX2, POR, TBX1, HSPB1, HOXD11, BIK, PRSS3, S100A13, CRIP3, HCG22, SPA17, TMC8, LTB4R, GLRX3, URB1, ZDHHC7, SIGIRR,
SCO2, TRMT61A, ARMC9, GBGT1, ABCC5, CPT2, ZNF704, CCDC34, FAM184A, STUB1, PMVK, GPNMB, PHEX, NTN3, RFX2, RNASE12, CYB5D1, DIXDC1, TMEM88, NOX1, ZNF584, EPB42, PTBP1, SLC35F3, NAE1,
EFCAB7, ARHGEF37, MUC2, PDE6B, MBIP, ARID5B, PPFIBP2, HPCAL1, PTAFR, SLC20A1, SMYD2, GPD2, SPDYE1, ADH1A, ITCH, ENTPD7, NT5DC2, TMEM127, ZXDB, AP3M2, VMAC, SLC2A11, HTRA1, BTN3A1, DDX51,
FAIM, SIX5, FLRT1, TIMM17B, PLIN5, MPDU1, ARAP1, KCNIP2, CRISPLD2, THAP7, XPNPEP1, SLC16A5, SOX15, ERG, DISC1, OPTN, GBX1, TNFSF10, DGKA, SAFB2, DMBX1, CLCA2, PEX26, OPN5, PFDN2,
KRI1, PPP5C, NDUFC2, HSD17B2, IZUMO1, TOP1MT, KCNQ1, ITGAL, RASA4, RIPK4, EHD2, PAQR4, DBI, EDAR, RB1, UBE4A, GSTP1, FEZ1, PNPLA1, PCSK9, FCRLA, PHLDB3, BRCA1, RRP1, ADM2,
ITGA3, FABP5, EFNB2, LAMC1, WEE2, IGSF9, MT1E, SLC7A11, BEST3, ZSCAN5B, MAT2B, TNRC6C, TMEM164, OSMR, IFIT2, SLC9A1, SIVA1, SNX31, MN1, CEMP1, ARHGAP10, NBPF3, KLRG2, FGF14, TRIM14,
YIF1B, CDH15, KIF26B, TADA2B, SMAD7, AK2, TMIE, CRIP2, TXNDC17, B4GALT4, AIFM2, CASKIN2, SFXN5, WNT3A, EMP2, TK2, TERF2, SCFD2, PPCDC, LRRC8A, GUCA1A, ITSN2, TNKS2, SNCA, DYNLL2,
SPRED2, PLA2G4B, CRIP1, TMPRSS4, ZNF543, LRG1, KIF24, POM121, KCNG4, NEIL1, E2F8, PLIN4, INTS9, BEGAIN, CAMP, SERGEF, FLVCR2, SYTL2, GPR161, TMEM138, P2RX7, BACH2, DNAL4, GFI1B, UBR4,
TP53I3, CCDC102A, RCBTB2, LZTS1, PTPRG, LRP5, RHOQ, FOXN1, EHD4, NPTX1, TEAD4, PLA2G4E, DFFA, PDZD4, FOXQ1, GPHRB, ATXN7L1, SLC18A1, SLC34A1, RSPH10B2, SLC1A2, FKBP1B, SYT15, PCDHGC5, FAM184B,
BICD2, PSMC3IP, YTHDC1, HOMER2, ITPRIP, VARS2, AP4E1, LRRC10B, SLC25A39, SMPD2, ANTXR1, DGCR6L, EXOC1, BAP1, EVL, HNRNPM, PFDN4, LTBP2, SIX3, PDZD2, UFM1, FAM171A2, CCNF, BCL2L11, NAIP,
CENPT, CALML6, CRY1, UPP1, RUFY4, PNOC, SPDYC, SHISA7, EID2, ZNF213, PKMYT1, PPAN, KCNK10, GRTP1, CSK, OTUB1, ACVR1B, MPHOSPH9, SSH2, CATSPER2, CDS1, RPL39, GNPDA2, PRR21, CHP2,
PTTG1, DHX8, CYB5R3, BEST2, S100PBP, METTL13, NIPAL2, PHB2, TRHDE, ZNF230, KRT71, CD46, CCDC18, OR6B2, SSPN, CDH1, TCERG1, CLEC4M, SULT1C2, CABP7, MR1, FGF21, OPRD1, COPS7B, DKKL1,
PKP2, GPC5, FAU, NMRAL1, AHCYL2, TMEM171, NIN, ARHGAP32, KLHL30, FXYD5, FGF17, MAPKAPK3, MUSK, STK3, PIGM, NPC1, NME7, SPCS1, ADARB2, DDX1, PLEKHO1, ZKSCAN5, AAMP, SERPINF2, DMPK,
MCRS1, PGBD2, FOXP4, VCF1, PMM1, MBD2, SGK1, ZFP41, ZNF33A, SIK3, TCF20, WDR5, OR13J1, CEP152, TSPAN7, DEGS1, DOK7, ARHGEF5, CAV2, ZFP42, NAGK, FBLN1, MEOX1, PCDHGA8, SLC45A4,
CHD3, AGAP9, MIPOL1, EMD, SERINC2, COG1, NNT, PCDHGA12, CYP3A5, PHTF2, SLC8A1, RPS14, PLCB3, MAPK8IP1, TNFAIP2, POC1A, TPM1, SRSF4, SLC37A2, SPDYE2, TBXAS1, ERP27, LRRC34, EVX2, TSPAN2,
PLRG1, APC2, KLHDC4, DCLK2, MTCH1, RASSF10, AQP7, SCARA5, PACRG, POP1, MEMO1, RFTN1, FAM53A, PHAX, PHLPP1, FOXJ3, ZNF790, LEF1, MAP2K7, RAB22A, AMOTL1, TMCC1, ZFYVE21, HS1BP3, STK16,
FAM111A, RLBP1, POLR2J, CSNK1G1, NCOR1, KRABD3, EFNB1, TMF1, KCNJ15, SLC22A14, RELL1, ACSBG1, NUMA1, ZNF34, ZNF462, PHYHD1, TEX19, CAPN7, ZC3H10, LDLRAD3, HS3ST1, HK2, SNAPC2, SHF, LZTS2,
TNC, LLGL1, ADCK2, LRWD1, GTF2I, CFLAR, DUSP3, PISD, TMPRSS13, DSCAM, PLEKHA8, SLC38A5, UGT1A10, CALCOCO1, SARM1, HOXC5, CCDC106, CNTLN, MACC1, ERGIC1, KCNG2, PTX4, HNRNPAB, LNX1, ASCL2,
SLC26A2, ETNK2, KLHDC8A, LRRC8C, IL6R, ATF7, IGF1, EIF3G, DGKQ, AP1M2, SPARC, COX19, PLEKHO2, LYPD3, CADPS2, VWA3B, SPATA24, FXYD6, BAG3, SPEF1, AHRR, HES3, ZP4, SHKBP1, TNRC6A,
PGS1, FAABTP, KLF8, MUC6, PCBP4, ADAMTS3, SP1, CKAP2, RPL5, FBXO25, TEX13B, ZNF394, DEDD, CORO2A, ZC3H14, LFNG, FLNB, TUBG2, CHRNA2, PCDH12, MOG, GLIS3, RNASEH1, KIAA1614, EHMT1,
WFDC5, KRT9, DNAJB4, CMTM5, AP2A1, NRGN, ALK, SPTB, OCIAD1, MAT1A, ZCCHC8, RPL7A, DEDD2, PTCRA, ADRA1B, DOT1L, MCF2L2, MED31, BRPF3, NSMCE1, SLC1A5, PUM2, CIT, GRN, EFCAB9,
RASEF, WSB1, SEC14L2, LYNX1, TRPM7, ACTR6, MLX, DDX49, NSDHL, LAMP1, PTPN9, KDM2B, ABCC2, KCNK15, GEMIN4, SH3PXD2B, PLA2G3, ADAP1, SH3BP5, GLTP, STAT3, SRF, NGFR, KRCC1, BLOC1S3,
MAPKAP1, BAALC, ME3, ATRN, NKPD1, RNF130, ANXA3, EIF4E3, SLC4A7, HTR7, CDCA7, AIFM3, RAET1G, SHB, CDT1, EIF2B4, CBX1, STRC, RABGEF1, COX6A2, CACNA2D3, ZNF366, RAP1A, SLC44A3, ENSA,
PSG4, ZKSCAN1, RAB5C, SLC29A1, EMB, TPM4, HSF5, TAS1R2, HIC2, KREMEN2, NCKAP1, ESYT1, INHBA, PDPN, NHSL3, R3HDM2, RNF141, FCGR2A, CHRM5, REN, S100A14, CNN2, TSEN54, KIF5B, SCAMP5,
PI16, CORO6, COL5A3, AP3S2, EMILIN3, HIVEP1, UBE2D1, CIDEB, GGT1, EXOG, DHX32, NCALD, SPPL2A, BIN3, PPP2R2B, BPI, FAM178B, IL12B, PAQR7, TMSB10, PYCARD, RACGAP1, LONP1, ARHGDIB, CAMKK1,
STXBP4, DDX31, LRIG1, KATNA1, PSG11, GSG1, ACACA, PARK7, RNF144B, CACNA1G, CSF1, NISCH, LAMB1, CLPB, NRM, TAF1C, RBPMS, SLC22A7, DYNLRB1, TMEM175, CCR10, TMBIM1, FXN, MPP4, FGFBP1,
SDR9C7, CTNNAL1, MDFI, DIP2B, UBE2F, PITPNC1, BOC, CATSPER1, CUL9, CPSF4, CRCT1, SURF4, NMNAT3, TMEM218, CLDN16, RPLP1, C4A, MT3, CDKN2D, PCDHGA2, NNAT, TLL2, PLA2G4A, ZNF655, GLI2,
PLA2G6, ANKRD13B, SPEM1, RHBDF2, KCNH3, UBOX5, PLA2G4D, MXI1, NUAK2, HEMK2, LRRK1, PNPLA3, IRF6, PRKAB2, PPP1R14A, GRM8, MMP28, CA12, ATP8A2, DAAM1, PERP, NLGN2, DSG2, DIS3, TPST2,
TBC1D12, UPK1B, TEKT5, RNF220, MRPL4, SGCA, WDTC1, RBM20, DENND3, SLA2, CDH20, OST4, S100B, SHMT2, ABCA5, NMNAT2, SHH, FKBP10, BAIAP2L2, CPNE8, RFPL4B, HBE1, CPSF1, TAGLN2, CD93,
CPNE5, UGT1A8, MMP10, DNMT3B, FAM89B, LLGL2, TGFB1, MLXIP, PFKFB4, KCTD15, SENP8, PITPNA, CSF3, BCCIP, HNRNPA1L2, ANKRD33B, LUC7L2, GRAMD4, GRK6, UQCRC1, ZBED8L, MMP14, TJAP1, RPL41, DPF1,
CDHR3, DRC2, ATE1, SF1, ABLIM1, RGS14, PRPSAP2, BUB1B, ATG13, TDRD1, MEF2D, MARK4, DLGAP4, SLC1A3, DGKD, TMEM50B, TNNT2, SYP, SUGP2, CARM1, MMAB, ZNF8, LRCH3, EIF3D, SEMA4C,
PRM2, EPB41L1, TINAGL1, BTN3A3, PLCXD1, USP48, RPL3L, PKP4, NPFF, ZNF775, DDX52, PUS1, PKP1, NDRG3, CA1, OAF, PEX10, IKBKB, NEK1, ZNF282, DNAH9, GATA4, KIF1C, APBA2, SP2,
NEK4, MAFK, HNF1B, ZMAT5, SH3GLB2, MYH3, NFASC, MXRA5, CCDC90B, VSNL1, SMG5, PKD2L2, PDE6A, CORO2B, GFOD1, PABPC1, HIPK2, FRMD4B, YY1AP1, LRPAP1, ANKMY1, SERPINA10, ARG2, VMA21, PGAP1,
EID2B, D2HGDH, IMMP2L, ABR, ASB6, POLR1A, CIMAP1C, GH1, LRTOMT, HOOK2, CRTC1, SERPINB3, FLNA, JUP, KAT2A, DHRS13, SGIP1, KCNK6, PML, NOL6, ZNF581, ESRRB, PRPF40B, SLC39A10, GTF2IRD1,
RASGRF1, HS6ST1, EMG1, JMJD7, CC2D1B, DGKI, CHST15, RTTN, DAPP1, CHTF8, PCDHGA1, HEMK1, RRP9, ZNF816, SDC1, NKAIN1, SLC7A7, GPS1, CHSY1, NYNRIN, NFYA, STX6, PRDM5, INS, DPF2,
RANBP3, ZSCAN1, COMMD9, ISG15, MYO10, CRKL, AHSG, PIK3R2, NUDT14, SCN5A, SEMA4B, OSBPL8, RPS6, VANGL1, NFIX, TMEM222, DFFB, PTPN3, MAN2C1, JAG2, TRAK1, NUDT18, TP53I13, OTUD5, RAB3IL1,
VRK1, OLFML2A, LRRC8E, CAPRIN1, AGPAT4, EPB41L4B, LSAMP, RSPH10B, CYP21A2, PITPNM1, KRT34, YWHAQ, PRICKLE2, ZNF750, LRCH1, HOXD13, IL2RB, IRX4, DOCK1, CHCHD6, DHX16, GRP, SLC25A43, DHRS9, SLIT3,
RBKS, ZNF132, PCDHGC3, ATP6V1E1, TSN, PCCA, EDNRA, MT4, BPGM, INPP5A, PARVG, NLRC4, NASP, INPP5J, ZNF408, DIP2C, SLC22A11, CD74, HERPUD1, BNC1, ORMDL3, STAB2, PCDHGA7, CARD10, OSBPL2,
PRKD2, TYW1, NINL, SBF1, OTOP3, PDP2, HRNR, MRPL43, TRAF3IP2, VPS37B, FOLR1, CDHR1, RIN3, PHF21A, PHOSPHO2, RPRD1A, GNB1, CISH, CTDSP1, CAMTA1, INPP4B, WASL, BANF1, CASP2, SACK1G,
SLC24A2, RASL10A, DOLPP1, FOXO1, MTA1, TLE4, KIAA0753, COIL, MTM1, IFT54, KIF18B, CD40, HADHB, ANO9, SWAP70, OCEL1, MYH6, DAP3, PTCH1, APLN, ZSCAN22, IFFO2, CAMSAP1, EXOC4, DHRSX,
ARNT, ASH2L, TSTD1, TMEM102, NHSL2, FMNL2, HSPA12B, OR51B4, ALOX15B, LRRC56, AHNAK2, JMJD7-PLA2G4B, APCDD1L, LYPD6B, CBY1, ATP6V1C2, MATN2, RYK, DMD, ARHGAP5, SLC7A14, PRR5L, GNAT1, ZNF532, PMF1,
SPIRE1, ARHGDIG, FERMT1, IL12RB2, CYB5B, NFAT5, IDH3G, TRAIP, EARS2, EEF1G, KCNB1, COLEC11, TRIP13, RREB1, PLAT, TMEM135, ARPC5L, DLD, CBFA2T3, MARK3, STAR, CFAP184, CTNNA2, LAMA4, PRDM6,
RHPN1, RALGDS, TMEM154, CCDC88B, AMPD3, DTHD1, ADORA2A, ARHGEF4, SGCE, LPCAT2, PSG1, VPS53, AP3D1, HAUS4, SOST, DRC10, SLC14A1, DSP, AFF3, TIMP3, KLHL6, PDLIM1, TFAM, SFRP1, FRMPD1,
UGT1A5, ETV7, MGAT4C, GLT8D1, TOLLIP, CRCP, CEL, RFNG, FAM25C, CD9, SH3TC1, F12, RAB11FIP5, USP3
